Organism: Danio rerio
Source: Alliance of Genome Resources disease annotations
Evidence codes: IEA electronic annotation

Associated genes (1):
- mcm2 (minichromosome maintenance complex component 2): implicated via orthology, IEA based on MCM2 (Hsa)

Disease: autosomal dominant nonsyndromic deafness 70
An autosomal dominant nonsyndromic deafness that has material basis in mutation in the MCM2 gene on chromosome 3q21.
Identifier: DOID:0110592
Synonyms: autosomal dominant deafness 70; AUTOSOMAL DOMINANT NONSYNDROMIC HEARING LOSS 70; DEAFNESS, AUTOSOMAL DOMINANT 70; DFNA70; MCM2-related condition
Parent terms: is a autosomal dominant nonsyndromic deafness
